Compound: SB 269970 hydrochloride
Species: Homo sapiens
Database: DSigDB
Evidence: PubChem bioassay activity

Targets (2):
- CHRM4 (cholinergic receptor muscarinic 4)
- DRD2 (dopamine receptor D2)
